GO term: peptidyl-lysine demalonylation
Species: Gallus gallus
Database: Gene Ontology annotations
Description: The process of removing a malonyl group (CO-CH2-CO) from an malonylated lysine residue in a peptide or protein.
Identifier: GO:0036047
Parent terms: is a peptidyl-lysine modification; is a protein demalonylation
Aspect: biological process
Evidence codes: ISS sequence or structural similarity

Genes annotated directly (1):
- SIRT5 (sirtuin 5): involved in, ISS
